SCC4 UPPER AERODIGESTIVE TRACT
Homo sapiens, Enrichr library Cancer Cell Line Encyclopedia

Set type: genes highly expressed in a cancer cell line relative to other lines
Resource: https://portals.broadinstitute.org/ccle/home

Genes (80):
- STEAP4 (STEAP4 metalloreductase)
- POMT2 (protein O-mannosyltransferase 2)
- LOC100507378
- SLC7A8 (solute carrier family 7 member 8)
- TMEM204 (transmembrane protein 204)
- LAMC2 (laminin subunit gamma 2)
- MMP28 (matrix metallopeptidase 28)
- KRT6B (keratin 6B)
- SPACDR (sperm acrosome developmental regulator)
- DSC3 (desmocollin 3)
- COXFA4L2 (cytochrome c oxidase hypoxia associated subunit FA4L2)
- KLK9 (kallikrein related peptidase 9)
- MIR205 (microRNA 205)
- LPAR3 (lysophosphatidic acid receptor 3)
- GIGYF1 (GRB10 interacting GYF protein 1)
- SCGB1A1 (secretoglobin family 1A member 1)
- CCDC152 (coiled-coil domain containing 152)
- MROH2A (maestro heat like repeat family member 2A)
- ZKSCAN5 (zinc finger with KRAB and SCAN domains 5)
- LMTK2 (lemur tail kinase 2)
- IL36G (interleukin 36 gamma)
- COL4A6 (collagen type IV alpha 6 chain)
- GRK1 (G protein-coupled receptor kinase 1)
- CALML5 (calmodulin like 5)
- CLDN6 (claudin 6)
- TNNI2 (troponin I2, fast skeletal type)
- PLD5 (phospholipase D family member 5)
- PDZD2 (PDZ domain containing 2)
- DNAH3 (dynein axonemal heavy chain 3)
- MIB2 (MIB E3 ubiquitin protein ligase 2)
- PTHLH (parathyroid hormone like hormone)
- SLC12A9 (solute carrier family 12 member 9)
- SERPINB13 (serpin family B member 13)
- ALPP (alkaline phosphatase, placental)
- CLXN (calaxin)
- ITPK1-AS1 (ITPK1 antisense RNA 1)
- SERPINB4 (serpin family B member 4)
- CXCL10 (C-X-C motif chemokine ligand 10)
- SLC13A2 (solute carrier family 13 member 2)
- IRX4 (iroquois homeobox 4)
- SACK1C (scaffolding CK1 anchoring protein C)
- TSKS (testis specific serine kinase substrate)
- KRT5 (keratin 5)
- IL36R (interleukin 36 receptor)
- GJB5 (gap junction protein beta 5)
- A2ML1 (alpha-2-macroglobulin like 1)
- SOX15 (SRY-box transcription factor 15)
- KRT14 (keratin 14)
- PLAC1 (placenta associated 1)
- LOC574538
- PNLIPRP3 (pancreatic lipase related protein 3)
- LY6D (lymphocyte antigen 6 family member D)
- CMC4 (C-X9-C motif containing 4)
- CYP3A7 (cytochrome P450 family 3 subfamily A member 7)
- SRPK3 (SRSF protein kinase 3)
- BCL2L10 (BCL2 like 10)
- ZSCAN25 (zinc finger and SCAN domain containing 25)
- FAT2 (FAT atypical cadherin 2)
- FOXH1 (forkhead box H1)
- HSD17B3 (hydroxysteroid 17-beta dehydrogenase 3)
- SLC38A4 (solute carrier family 38 member 4)
- CKM (creatine kinase, M-type)
- PLCH2 (phospholipase C eta 2)
- COL17A1 (collagen type XVII alpha 1 chain)
- NGB (neuroglobin)
- KCNJ15 (potassium inwardly rectifying channel subfamily J member 15)
- RNASE7 (ribonuclease A family member 7)
- FOLR3 (folate receptor gamma)
- NT5DC4 (5'-nucleotidase domain containing 4)
- TAFAZZIN (tafazzin, phospholipid-lysophospholipid transacylase)
- LGI4 (leucine rich repeat LGI family member 4)
- EGFR (epidermal growth factor receptor)
- CD14 (CD14 molecule)
- CFAP52 (cilia and flagella associated protein 52)
- KRT31 (keratin 31)
- LTO1 (LTO1 maturation factor of ABCE1)
- PILRB (paired immunoglobin like type 2 receptor beta)
- CLCA2 (chloride channel accessory 2)
- KHDC1L (KH domain containing 1 like)
- KRT6A (keratin 6A)
